Organism: Homo sapiens
Source: Harmonizome dataset JASPAR Predicted Human Transcription Factor Targets 2025
Set type: transcription factor
Association: target gene-transcription factor associations predicted using known transcription factor binding site motifs
Measurement: association by computational motif search

Genes (2500):
H4C15, SLC39A13-AS1, H3C7, PRR20E, MPC1L, ARHGEF7, SPNS1, HERC6, MILR1, H2AC11, SH2D3C, H2BC4, ZNF444, HLA-DQB2, SPDYE8, GYG2, GMNN, GPAA1, FGGY, UBE4A, ATAT1, TTC24, SGK3, GLMN, TVP23C-CDRT4,
AKTIP, CENPS-CORT, CLSTN1, BANP, SELENOF, GJA5, GTF2H3, EIF2B1, S100A5, SLC25A2, FGF17, ALOX15B, RRAD, CDH17, LRTM1, CEP55, PP2D1, RCBTB1, ARB2A, HPSE, CORT, P2RX6, FUNDC1, VSIR, TMSB10,
DACT1, PCYT1B, ANKRD7, OBP2A, CD1E, RAB43, B3GLCT, SLC35G2, NOP53, MARCHF2, CORO7-PAM16, THUMPD1, SPANXA2, SEC14L2, SPDYE18, FBXW2, RAB2B, SLC6A4, GNPDA1, CXCL10, KCNA2, SLITRK2, SLC10A4, TMIGD1, NPIPB6,
HS2ST1, DUSP14, CDK11B, CNOT3, ERMP1, RFXANK, MTRFR, MAPRE2, ARL17B, TNFRSF8, RGS18, KRT25, ZBED1, DHRSX, PINX1, TNNI3, FXYD2, CNOT6, PRPS1L1, SPATA16, NUP155, TGFBRAP1, FANCG, ZXDC, ATCAY,
SLC6A13, KDM1B, TPMT, SYT12, UBE2Z, GRID2IP, OR4C15, SLC11A1, SPEM3, TCIM, ABCD2, TBCEL, LINC02854, MAP1LC3C, NOL6, SLC38A1, ABCA10, TOMM7, BEST4, SLC38A12, SBDS, TRIM64, ZBTB3, FAM25G, PRNP,
CYP2C18, HNMT, SPATA12, ZNF212, PSMA7, CARHSP1, FOXR2, OR4C16, GPATCH1, ZAR1L, MYO1E, CLEC6A, MBD5, DTWD1, FAM227B, COPS5, CMTM1, SLC27A2, DNALI1, VIL1, H6PD, ADCK5, HIPK1, ZNF157, VPREB3,
TFDP3, ZZZ3, SRRM5, TLR9, LIPC, IFNL2, LRIF1, AMPD2, POTEB3, SCARB1, MUSK, MLLT11, GEMIN2, GCDH, TMEM62, EPHX4, SNAPC2, DUS2, SAA2, C1QTNF1, PPP6R3, FAM32A, PRSS36, TANK, PROC,
CYP2E1, AREG, SLC25A27, CYP39A1, MSR1, SLC35G6, CTAGE8, DHX34, SLC6A16, PRR14, PLEKHO2, INSL5, RNF14, OR6F1, PABPC1L2B, MMACHC, PIKFYVE, PYCR2, TNXB, RPS9, TMPRSS4, ZNF575, PWWP3A, ZGRF1, TYMS,
SRARP, LHFPL7, LCE3A, CDK5RAP1, LTO1, ACKR1, SLC9A7, RPLP2, PRR19, SPMIP11, GTF3C6, WFDC12, TTR, COPS3, DNAJC6, CLEC18B, CLPTM1, SLITRK4, RPL10L, H3C13, PRR5L, NECTIN3, AADAC, PRKAR1A, SHCBP1,
MPZ, SH2B3, PCDHB3, CXCL8, CFAP300, TIGD6, ACSM5, IFT140, CRAMP1, AARD, TIFA, HSD17B4, NIBAN2, PGM1, GABRG2, DHRS2, RPL15, HOOK3, OIP5, FARP1, OR5BS1, COX5A, ARPP19, TRIM75, CDK11A,
CREB3L2, SMAD3, ETV1, SYF2, AURKA, CSTF1, KRTAP11-1, CCZ1B, SEMA3A, RPS19, ESS2, HSFX4, FAM47A, MYBPH, PLEKHH2, ANKRD42-DT, DEFB107B, SP6, SNX31, TRPM6, CX3CR1, PARP14, DHRS4, AQP8, SLC25A28,
ZNF226, TMEM108, LYPD6, TRIP4, PCLAF, ZNF597, RXFP1, KRT27, OR4C11, KAZN, TRIM26, NIF3L1, PPIL3, NUP205, LHFPL1, GYPE, YIPF4, EPB41L1, SRGAP2, F7, RALGAPB, FAM240B, METTL15, ACOT12, KYNU,
NLRP4, RARB, WWTR1, PYGM, GABPB2, CDC42SE1, ZNF680, RNF113A, TMEM271, ADD3, MAGEA3, RAB14, PMPCB, SPDYE16, TMEM39B, RDH8, STS, PRSS53, SULT1C4, UBE2I, TFF3, CNDP2, CLEC3A, OCM, GOT1L1,
NMUR2, OR5H2, WNT1, TMEM184C, SANBR, BECN1, TMEM156, NLRP7, STIM2, GRIA4, ZCCHC12, PPIAL4A, PPIAL4E, PPIAL4C, ARHGEF6, GNPTAB, PSPH, CATSPER3, HMMR, MIURF, GLIPR1L1, CALHM6, VCAM1, NLK, KCNJ8,
TSHR, URB2, TARDBP, DEFB129, ZC3H12D, OR14A16, NAT9, EMSY, SV2A, FICD, OR1S1, TAF11L11, CCSER1, PPFIBP1, BRCA2, HRNR, MBLAC1, NEU3, OSGEPL1, KRT20, GPR88, PEX5L, OR2L8, ING5, DTYMK,
OR5C1, ZC2HC1B, TSSK4, EIF3J, LDHA, LINC02560, RNF111, CSAG1, RPP14, ARHGEF18, PDZD9, PLVAP, HTD2, ROS1, SPTSSA, ITIH4, PRX, SAXO1, PLA2G1B, APH1B, SMYD5, IDI2, NAPSA, RFC2, CENPE,
ARMCX6, ZNF622, DDIT3, PSMD2, EIF5AL1, ZNF280A, PPP2R5D, RTEL1, NDUFB7, MRC1, RAB9A, LGALS9C, SNRNP35, LMOD3, PXMP2, AVPR2, ATP5MG, ASCL5, MAPK8IP3, SLC4A9, VN1R5, TMEM278, IFNAR2, ZNF213, RFX2,
MRPL3, SLAMF8, TRIM49D2, RNF150, PAGE1, ERO1B, FFAR2, ASMT, TMEM41B, OR4D9, DDX43, OR4K15, RPL14, CFAP73, ATAD1, SREBF2, RPL4, POTEG, NHLRC1, LONP2, HVCN1, RERE, ANTKMT, PTPRD, GZMA,
CTNND1, GALNT15, ETV3L, ACTR6, ACAD10, C6orf89, BAHD1, UBAP1L, ESRRB, PLEKHM2, DNAI7, ZNF324, GARRE1, GLRA2, UBE2V1, M1AP, EVPLL, APOL5, GPR32, CCDC146, NPEPL1, EFHD1, COLEC11, NADK, CIITA,
CEMIP2, INSM2, TMCO2, FAM9B, AHSG, TBC1D25, TXNL1, WDR7, H2BW2, CRLF2, MED4, TIMMDC1, FANCC, WASL-DT, DLX1, UROC1, TRIM44, PKN1, DNPEP, TMEM147, GALC, ACTBL2, GSTM4, SYMPK, DCAF6,
SEMA6A, PDE12, MED27, HLA-G, AP1AR, MIER3, TIMP3, KDM8, TM4SF18, MRPL37, ADAD1, RAB10, PI16, CRIPTO3, IFI6, CACNA1D, NRBF2, NHLH1, ATOSA, CD34, SLC1A3, CLPP, CDYL, PSMB6, KHDC1L,
LZTS1, GUF1, KCNE4, CHCHD1, ARL9, TET2, CNGA1, RUNX2, LOC107987479, MAP1S, TBX3, MPP2, SULF2, TMEM216, HOGA1, CSPG4, PLEK, FXR1, CCDC28B, OR7A10, ELANE, BRF2, PCDHB11, CHGA, ZNF222,
SCAMP2, LZIC, NMNAT1, IFITM2, DNAJC5, KCTD18, MUC20, CDPF1, NT5C, ANKEF1, NBEAL2, KIF1A, HSF4, FATE1, HDHD2, CFAP95, PPIP5K2, GIN1, CD160, AWAT2, ITPRID2, BCS1L, H3-3A, TAS2R42, KAT5,
IFT22, ORC4, AIF1L, CCT7, SNPH, RUBCNL, MS4A18, GLYATL2, ST3GAL4, ABCA13, XPR1, KCNN3, ALMS1, RAB3GAP1, SLC48A1, CHMP6, NUDT11, PRDX5, SSUH2, FNTA, CRY2, H2BK1, SOCS5, NT5DC1, SPA17,
SNAPIN, CNKSR3, FZR1, MSTN, DDN, AMY2A, GPATCH4, OR2C1, LGALS3, MSANTD3-TMEFF1, SEC23IP, LIG4, ABHD13, CDK7, SPATA31E1, CMC4, HCLS1, CEP131, WNT5A, SLFN12L, CCT5, ATPSCKMT, OR9G9, KIZ, PRAMEF8,
DCBLD1, PGCKA1, ZNF623, CDV3, SEC14L1, SRSF10, DGKA, CD99, RRP12, PGAM4, TXLNB, TMED6, PI4K2A, SIKE1, DYDC2, CCDC157, TLR1, UBE2G2, CBR3, SLC2A9, STX1B, NLRP13, ARPC1A, NDUFA2, SPECC1,
CCM2, PIAS4, MINDY3, SEC11A, NFAM1, BUB1B, DSCAML1, MON1B, TRAPPC10, IPO9, EMC3, ATP1A4, RNASEH1, BDH2, ZNF613, CCKAR, NDUFC2, G3BP1, AKR1D1, IL12RB2, OR4X2, ANKRD37, TMPRSS11D, NPRL2, GAS2L2,
PSMD11, CDH15, CGN, ZBTB26, BEND2, CMTR2, MOB1B, MGAM2, DAPP1, COL5A2, ADH7, OR2K2, RSL1D1, SHPRH, TRH, EIF1, RNF8, PSMC6, PLIN2, ZC3H11B, PTPRB, CPA6, MLF2, ZNF469, CANX,
XRCC3, DEFB126, SCAMP4, DOCK11, CAMSAP3, ADAM20, SERPIND1, HPCA, LCE1B, RPL37, IL9R, IL3RA, SPARCL1, MORN5, NDUFA8, MEF2B, BORCS8-MEF2B, LGALS7B, ABCB11, RNASEH2A, EVA1C, CENPO, FCER1G, EEF1A1, SCARA3,
TUBGCP4, ZNF417, MOCOS, SLC25A39, ZNF354A, PROKR1, DHX8, HTN1, TMOD1, FLACC1, S100A8, GGT1, GCSAM, ZNF524, HYPK, MRPL4, CLEC3B, RHOD, SCGB1C2, SEC24A, XCR1, ZNF687, MRPL13, RAD54L2, F12,
CTDSP1, HMGXB3, ALPK1, MARVELD2, CLDN22, ZNF852, STON1-GTF2A1L, SRP54, FLRT2, NCAPG, FEM1B, MRPL30, SGIP1, OR6Q1, ZNF682, CEP44, RHOXF1, CEBPG, THOC1, SPTBN4, PANX3, SPDYE11, SPDYE17, SPDYE12, SLC52A2,
PIWIL3, PALMD, SLC6A20, FAHD2A, SPATA31H1, RRAS2, EPYC, CCDC30, ASCC2, SIRPB2, RNF181, NACA, ABT1, TNS1, SPATS2L, PMIS2, HTR3C, MSX2, TRMU, TPSB2, NXT2, OR2T3, BCL11B, ERC2, LILRA1,
LINC02268, EPN3, RCHY1, UBN1, KRT26, GALNTL6, ORMDL3, KLK14, HSD11B1, RASSF10, PFDN6, SLC35G5, OTUB1, CDX4, ZNF184, CPNE1, AK4, RAB11A, CD81, SQOR, GPR50, ZNF384, DAZ3, DAZ1, PDHX,
USP30, NSG1, ITIH2, HFE, SNRPG, RBMXL3, TMEM272, UTP23, ABCB5, PDIA6, PRPF3, MRNIP, TRIM32, METTL16, ERICH5, PIH1D1, ANXA1, IFNGR1, CAMKK1, NAA60, RAD21L1, MYADM, PSMC5, CFTR, ZNF274,
USP51, ZYG11A, C3, MYDGF, ZNF585A, CMAS, POLR2J3, RAD52, CHAMP1, CAPN11, GAMT, PSMD8, CGGBP1, KRT12, RPL21, SELL, SCLY, FIBP, PUM3, NEK6, SEC22A, PCM1, ABCB4, TLX1, TBCB,
UBR7, GON7, PTAR1, SSC4D, DHX58, DUSP13B, OR4D10, ICE2, FIRRM, CAMK4, SPANXN1, IL17B, PECAM1, KBTBD2, ITFG1, ARLN, RNF7, SNX13, RNF113B, MAP3K13, ENG, ANO5, TMEM17, FAM216B, SERPINI2,
AOX1, TMEM218, KLHL35, ORC5, ATF6B, PSMA3, RANGRF, NDUFA1, TNPO2, ARMC2, ECD, LRRC37A3, OTOP3, CKAP5, DPH6, MED24, EGLN2, THUMPD3, BPY2B, BPY2, CA7, OR7G2, ZNF446, MBD4, GLB1L3,
SLC7A9, CPNE8, ARHGAP25, MAGIX, ZNRF4, DNAJC10, FBXO43, CLEC4C, TMEM74, NUTM2G, GSTT4, FOCAD, SAMD9L, ALDOC, ANKRD61, TTLL4, CELA2A, XAGE3, FAM234A, GKN2, QPCT, STEAP1, ZNF549, PHGDH, VHL,
RDH12, TRIM73, TMEM191B, ADCK1, CDSN, NPIPB7, RO60, SPAG6, CABCOCO1, AMY1C, AKR1C8, SH3D19, KCNJ6, ERBB2, MDH2, MAP3K4, CASZ1, ITGAV, RDM1, MOB4, ARFIP1, CC2D1A, ANPEP, DKK2, SATB2,
ADCY10, MTERF3, TRPA1, SLC12A5, CAPN7, PNPO, UTP14A, PRDX1, TRIM48, GIMAP8, POLR1B, ZNF710, ABCG1, ANGPTL1, ADAMTS13, GPNMB, ATG4D, TMC1, PDCD2L, MRPL15, ZBTB38, GFI1B, SELENOT, PLEKHA6, DTX3,
DRG2, RNF138, SPDL1, PDE6G, NBPF11, HERPUD1, ELSPBP1, CSF1R, SLC25A21, CARD18, MON2, ZIC4, MYBPC1, CGB8, CLPSL2, TMEM174, CEP350, ENTREP3, KLK10, MVP, LUZP4, SYPL1, SMOX, GNB2, B3GNT4,
MYCT1, FGF7, SLC26A7, TRHR, GDPGP1, NEIL1, DPRX, ZNF69, NENF, WNT8A, TJP3, FAM221B, BTN3A1, TXLNA, ACOT4, SRGAP1, TSPAN3, TLCD3B, GABRA1, GSTM2, SSX5, TSPO, SP9, PGGT1B, RRAGA,
SDHAF4, CEACAM7, ADIPOQ, RPRD2, OR10J4, SAP30, CLEC4G, IL9, MMRN1, JPT1, PPRC1, PDK2, MICB, TSSK1B, PGAP4, VASH2, H2AB2, CRKL, FMO1, CYP2C19, LYRM2, TBC1D26, AP5M1, RCAN2, ZNF705D,
PRDX4, DTWD2, VAMP5, RDH5, QRSL1, RTN4IP1, PCDH18, RAD51C, PLEKHA7, NUGGC, NRXN3, ETV5, RNASE12, SHOC1, PDIA5, NAALADL2, SCPPPQ1, EPN2, CD37, GNG14, CSRNP1, KHDRBS2, POMT1, KANSL3, FER1L5,
HMGCL, OCIAD2, SGSM3, CLINT1, IFITM10, KDELR2, CASS4, NIP7, SH3YL1, PIR, FOXK1, S100Z, THADA, RAB3C, LRP2, RSPH9, APOBR, SYNPO2L, POLR3G, FAM228A, XG, MSH6, EPB41L5, RAB11FIP5, ADAM17,
TRAIP, TM6SF1, DECR1, TFF1, HAT1, PPP3R1, TMBIM1, GUCY1B1, OR6C74, PRR23E, TGDS, FOXP4, GRAMD1C, OR51E1, CCT6A, ZDHHC13, ZNF511, CC2D1B, EMC7, PGBD4, DPPA2, HSH2D, MAGEA12, CTSS, TNN,
JAML, ALDH9A1, GPX7, COL10A1, HAUS5, BPIFB1, NCBP2, TNFRSF10A, SLC26A11, SCGB1D4, SMARCD1, KIF18A, MRRF, FAM151A, ALDH18A1, GPRC5A, PSMD3, SMIM8, OR1I1, ZNF251, FBXO45, CHRNA2, MYO1A, TGIF1, TMSB4X,
ULK4, IPO8, TOMM5, NHERF4, TTC14, PRP4K, DGUOK, RNF13, GPHN, TMT1B, USP17L3, USP17L2, USP17L8, PLAUR, MT4, IFIT2, TIGD5, AKNA, ANKHD1-EIF4EBP3, ANKHD1, ASB7, INTS5, TPR, ODR4, DCAF4L1,
PAPPA2, CEPT1, STMN3, COMMD2, PPEF2, KLHL31, SPATA6L, METAP1, CHERP, SMIM5, OR9I1, CLEC16A, DDX25, PUS3, RPLP0, LHX8, OR6A2, USP1, CERS4, ZNF214, APOA2, PDK3, FBXO25, RB1CC1, USP50,
IFIT3, WDR3, PIGU, CLDN1, CLDN16, OR52D1, ARL13A, CNN1, SYTL2, ZNRF2, SUCO, CLK4, KCNG4, YIPF7, TGM3, FZD6, CD80, ARPC4-TTLL3, MMAB, GRM5, SCP2D1, F2RL3, ARL14EPL, CDKL1, COMMD4,
XRCC1, ANKRD6, SPCS1, PRR9, FCRL6, NUDT2, PAGE2B, EYA1, CELA2B, SNX32, WDR36, NCSTN, TRNT1, IL5RA, BAZ2A, MAGEB16, CAPZA3, PLCZ1, PTPRZ1, MAGED4B, SEC23B, SPRR2G, OR8D4, GCNT3, EDA,
ATF7, KDSR-DT, LLPH, TRIM2, MTG1, PPP2CB, ADAMTS6, MYH2, IER3IP1, PLAU, KRI1, EVI2A, PARD3, FGFBP2, RENBP, SLC5A11, NIPSNAP2, EXOSC8, CTSF, PILRB, KIF20B, RHOBTB2, PALM2AKAP2, KCNAB3, CLDN18,
MRPS14, ACTRT2, CD274, NME1, VPS11, MMP9, EXOC4, GOLGA8B, MMAA, ARHGAP31, SPTLC1, GJB7, IL22RA1, TIMM13, PCDHGA9, ZNF782, CNIH2, GNL2, KBTBD3, PYHIN1, POTEI, PTGES, RIPK4, CHMP4C, ZRSR2,
RAB21, MED25, WIPI2, DPP7, SPACA5, CLDN24, SPATA13, ANKDD1B, SLC39A8, RTP4, C4B, C4A, OR11A1, RHBDD2, TUBA8, LDLRAP1, MRFAP1, TSPO2, FMOD, SEC11C, DIDO1, MIGA2, PRR13, USP7, PDE1A,
EFNB3, EFNA1, TRIM63, TMC3, GPR176, CHTOP, CPA1, NLRP9, HELQ, DCHS1, CYBC1, SYCP1, KLK2, SCTR, SPINK8, INPP5D, ERLEC1, SSR1, MT1HL1, ZYG11B, LETMD1, COL26A1, PPP1R42, ENTHD1, SIRT7,
MDN1, DNAAF4, PRR16, MDFIC2, PEX39, NT5M, SH3BGRL2, PITX2, ARHGAP21, SLFN11, KLRC1, PRLH, LYG2, ANTXRL, UBR1, IL27, ZNF843, CATIP, RPS21, DDB2, WDR70, CARNS1, ZNF487, PRSS21, SLC27A1,
MLST8, TMEM191C, ARHGAP8, PPM1N, ODAD1, ZNF723, MCTS2, SLC9A1, THSD7A, FFAR1, FAM120AOS, BTBD17, RHOG, HDHD5, KPNA5, WDR25, PPP3CC, FANCD2OS, SCYL1, SCNN1B, FAM9A, OR4D11, ZNF708, MED16, CENPVL1,
EPGN, ACTR3, NKAIN1, SPOPL, MTRES1, CHEK2, CIROZ, IQCF2, EIF4ENIF1, SMIM31, RAB4B, ID1, NPIPA5, GPRIN1, KIF5A, SP8, KIAA1586, NCF1, OR10A6, PGAM5, FOLR2, UBAC2, NOSIP, CEP76, TOMM22,
TOE1, DMRT3, ZNF517, RFX4, WDR26, EVI5, ZSCAN22, TRMT112, SOSTDC1, ZNF671, IL25, DDHD2, RCOR2, USP32, GLIPR1, UGT1A1, NPIPA2, NR4A1, UVRAG, IGFLR1, SPATA46, TMF1, CRISP2, CHRNE, PIH1D2,
POLR2K, VPS33A, ACSM1, G6PC2, CLEC1B, CD38, PPP6R2, TGIF2, ZNF562, CFI, GID8, DGLUCY, CFHR3, TCEAL9, TXK, ORAI2, PYROXD2, OPRPN, CD247, LOC107985101, ZWILCH, CDK18, CABP2, TTC12, APOBEC3A_B,
PACRGL, CYRIA, ANKLE1, CTXN3, ARHGAP10, ANAPC16, SPRR2D, RFC4, HTR1E, EML1, SCUBE2, TLR6, FXN, TFAP2D, PTGDR, DAZAP1, CDH11, H2AC4, LMNB2, BPNT1, ARID4A, MCMBP, GPR142, KRTAP21-3, SH2B2,
S100PBP, METTL1, LGALS3BP, EGFLAM, FBXO40, C1D, RIPOR3, MMRN2, KRTAP15-1, GGN, SPAG16, DBX1, WDFY4, SCRN2, HNRNPCL4, XIAP, RPL10A, TMEM265, CGB5, HCAR2, NMNAT2, PKNOX1, MEI1, SLC25A45, RRAS,
CNGB3, POMP, DNPH1, PTX3, KLHDC9, HBS1L, CSF3, FASTKD4, PDRG1, OLFML2A, SPACA4, CDK12, ZSCAN32, SLC16A4, EIF1B, NCR3LG1, ZNF322, SEH1L, GRIK3, TLCD5, CADM2, EBF1, GLYAT, TIAM2, ZNF570,
OR51Q1, ACSBG1, CLRN3, H3-7, IMPA2, SOX30, MYO9B, HAUS8, AKAP13, HHIP, PPP1CB, DLAT, POTEC, USP21, MRPS27, INSIG2, GINM1, GSX2, ALKBH8, ADRA1B, SLC16A9, ZNF107, OCA2, IFT54, REXO2,
PARP12, RPL17-C18orf32, PPARGC1A, ZNF624, SPPL2A, SMAD1, AGMO, PCDHA6, TIPE2, CYP4F8, DNAH14, DNAJC22, PMM2, BEX3, NDUFB6, VGLL2, UCP3, TLK2, ABHD17C, PARG, PHF10, GHR, HSD3B2, AQP4, OAS2,
EML6, NDUFA6, TSC2, HIPK4, ZPBP, TAF11L12, AGER, LGALS9, PMCH, IGFN1, DERA, PPARG, PCDHGB3, SPAG4, CYP2C8, PPP1R8, GBP6, KATNAL1, DPH5, HCRT, POTEB, SCAND3, ZNF235, FSTL5, STK26,
GGCT, CCNY, AVPI1, FBXL15, STAG2, ZNF275, ZNF77, PCDHGA10, SGPP2, EQTN, LRRC71, ARMCX5-GPRASP2, CLDN14, ILF2, RASL11B, SECISBP2, FRRS1, DMTF1, ZSCAN26, STOX2, STAT5A, SLTM, METTL14, PTK7, TAPBP,
NTPCR, NFKBID, ACO1, PDPR, RTF2, RAB11FIP1, SLC25A31, PAQR5, SUSD6, GFOD2, COL13A1, H4C7, NF2, FBLN5, OR6S1, CLDN34, LHX3, CCDC51, TMA7, MRPS6, SLC25A5, CCR5, DAZAP2, MMP13, ZNF596,
CEP89, FAAP24, UGP2, SPANXB1, PLPP6, HINT1, RETREG3, COPZ2, PABIR1, ALAS1, CALR, ZDHHC1, AQR, WDR55, HROB, ARHGEF9, OR1A1, IFRD2, METTL25, LIN9, COLEC10, HEMK2, OTUD6A, BOC, SIX4,
CHI3L2, PRMT6, ITGAM, FOXD2, KCNQ4, DCAF8, SND1, EOLA1, ABHD11, XCL2, IBTK, NODAL, MAF1, TXNIP, SOAT1, PRR23D2, ISG20, ACTL7B, GRPR, FRA10AC1, LIMK1, IL31RA, DEDD2, CRPPA, HAUS4,
VPS72, FANCB, MOSPD2, TYW1, SELENOP, E2F2, NOBOX, MAPK13, MYCBP, SLC6A14, ADH1A, ZNF546, ZACN, TRAF3IP2, ZNF284, SUPT20HL2, CUL4A, DIPK2B, ANKK1, H1-4, ADGRF5, VAC14, ZDHHC4, TPD52L2, MAP7D1,
GOLT1A, NPVF, PHLDB1, MIOS, ELOF1, GTF2IRD2B, PRSS48, POLR2B, RBM22, MAGED4, AKIP1, DENND2B, CEACAM16, MROH9, SPATA17, RGS3, PLOD3, BTBD3, KPNA6, DUS4L, NDUFS4, LEPROTL1, ZMYM3, INTS6L, AARSD1,
PROK2, SELENOI, PTPN7, CLDN23, MRPS18B, EVI2B, DBT, SCN2A, KLHL5, KLHL33, DAND5, TMEM144, MTPAP, GTPBP1, TOR1AIP1, GTPBP2, BMAL1, ZNF780A, ZBTB1, IL36R, USP17L7, TMEM114, SCRT2, PLA1A, LMOD2,
MFN2, TOMM34, SPANXN4, UTP3, SPIDR, NYX, GMIP, KAT8, KLB, KLK13, RRP8, ILK, CALHM5, NONO, IL17F, MMGT1, SACK1B, ERICH2, DNAJB6, PIGL, SCN4B, ARTN, MYBL1, RIMBP2, HMGB4,
RGPD1, PNISR, F13B, EYA2, CNTLN, FFAR3, HCN3, RAB30, BPGM, SMIM10L2B, NCKAP5, GPR33, MARCHF9, TRPM3, PEX7, PABPC5, BAZ1A, SETSIP, TMEM98, PER2, HS3ST3B1, RPAP2, SNTB2, MITD1, MARS2,
KLK11, MMP1, ZMAT1, PTGFRN, DYNC2LI1, EEF1AKMT4-ECE2, ERVFRD-1, UBXN2A, ZNF114, POLR3K, NEIL3, ONECUT2, OR6J1, DOK3, IQCF6, RHEX, CYB561D2, CYSRT1, THEMIS, LAMC3, SLC25A17, ADGRG5, DYNLT3, SPIN2B, MMP3,
ALLC, EMCN, MS4A4E, PAMR1, TRPM1, CEP15, CCL7, OR10AG1, USP33, ELAPOR1, GOLGA6L7, ARRDC3, SULT1E1, XKR7, H3-5, PRRC1, GLIPR2, TMA7B, SRFBP1, CGNL1, NSRP1, ZNF268, RAD50, ANAPC13, OR5H6,
SIGLEC8, SUZ12, CALB2, USH2A, IGSF11, TEX55, ITM2C, GFI1, PIAS2, GPR65, HTN3, SOX9, MAMLD1, SPTBN5, TBPL1, IVL, ZGLP1, LCE6A, WFDC8, DVL3, FMR1NB, RBMY1D, SLC35B3, DLX2, KRTAP10-11,
PRDM13, EOLA2, CLIC3, MDGA2, CASTOR2, TAFA1, PHF14, SNIP1, MRTO4, EMC1, BRIX1, TM4SF19, SLC1A1, POU2AF2, SPANXA1, TMBIM4, SPANXD, PRSS35, XRCC5, SLC2A5, TRAF3IP3, CIMAP1C, CLDN25, CD248, H2AP,
NR5A2, STARD13, CCNI2, UGT1A7, TRDN, GTF3C1, PIBF1, KIR2DS2, ITGAD, UGT2B11, SRP14, EEPD1, CDC23, EIF4A2, ADAT3, CAP1, CCDC186, NRGN, LCE3E, BTNL9, NMNAT3, ICOS, PKIG, PRR15L, ZNF236,
FUT3, AMER2, LPA, MAGEA1, COL12A1, THAP6, LEF1, FGF8, EIPR1, TXN2, SULT1B1, KRTAP13-2, DCT, ALKBH2, PLPPR1, MARCHF7, GPR108, TRIP10, HAVCR1, UNC45A, ADAMTS4, SAXO5, WDR11, TYRP1, OR8J2,
EGR4, SPHK2, RPL18, ATF3, TAF7L, ECSIT, PDPK1, OAZ1, BORA, MZT1, PIGH, SPRY3, MYO1H, FBXO8, ATF5, ASB14, SEMA4A, ARHGDIB, TCF20, VPS16, SRP68, MTURN, ABTB2, CABLES1, GAST,
LTA4H, EBLN2, HHEX, RPL26L1, CCL21, MUC6, RAX, APOA1, SCART1, TRAF5, SCML1, ZNF669, KRTAP10-7, TRIT1, ATP11C, ADAM22, CENPN, WNT3, SIRT6, ANKRD24, SOCS6, WNT9B, SYNC, FZD9, PVR,
RAD51, SF3B5, TEX51, GPX2, NIPAL4, OR52E2, ITGA1, PELO, ABCA12, IL17RE, INKA1, PRPF38B, QARS1, CHRNB3, CCPG1, PIERCE2, GNAO1, OR4E2, SLC50A1, NPPC, SLC22A25, ZNF302, SCGB2B2, NPL, SRSF5,
TCEAL6, ELMO3, INHBE, DNAAF11, RNF167, SLC25A11, TRIM43B, GOLGA6L6, GOLGA6L1, ACSBG2, PHB2, EMG1, LTN1, KIF5B, PPP5C, GUCA1B, ZNF329, MAGI3, TNNI1, KLC3, FNBP4, APOBEC3H, PRSS37, UBL7, TMEM38B,
FBXO33, ARMC3, UBQLN3, CSRP3, KAT2A, CHRNB1, SH3PXD2B, MICU1, C1QL2, SASS6, TRMT13, JADE2, PSMC1, CRYZ, TYW3, P2RY12, BDKRB1, MALL, CLTA, SHISAL1, CDC123, ERCC6L2, ARID1B, MT1G, TWNK,
CHCHD6, MS4A1, CMYA5, LGI1, BFSP2, NT5C1B-RDH14, MTBP, FAM50B, MOB2, KBTBD12, LNX1, FKBP8, LRRC59, BAX, ADNP2, YPEL2, ACBD3, PMEL, OR5D13, ADIG, TMEM135, APOA4, NCMAP, GPRC6A, TEKT5,
AFAP1L2, ERVV-1, PRKCG, DMRTC1B, HSD17B3, STOX1, H2BC15, GPRIN2, KATNIP, PARP15, BCAS1, SMYD4, OR1L3, DNM2, YJU2B, GGACT, RBL1, NABP2, SMIM15, LAMP1, AHRR, RACK1, OXTR, PDF, FGF20,
CYP8B1, CTAGE1, SULT6B1, ALPK3, ERCC8, IL1R2, SLC51A, ZDHHC19, RAB5B, GPR137C, FGD2, UNC5C, SPACA3, FKRP, AP1M2, MMP2, DDR1, CALML3, MAP3K6, MARK2, OR52A5, EPG5, AQP3, LRRC28, TTC23,
UNC5D, ORAI1, RBSN, PAPSS2, FRMPD2, POLD1, ITCH, MAP4K4, GNAT1, MCM5, BRIP1, EOGT, TTC5, CMA1, EIF2AK4, TSPAN32, TEKT2, TRIO, TRIM31, APOBEC3B, BEX2, CDKAL1, DCN, MAGEB17, SLAMF9,
WASHC2A, WASHC2C, GNAT3, RRP1B, PPARD, IQCK, UQCRB, CCSER2, LTK, SNAPC5, CALU, PCSK6, SYNPR, ST3GAL6, FAM111B, CCNT1, PCDHGB5, EMILIN2, NPBWR1, ACP2, OR11H12, ISY1-RAB43, CLEC20A, FAM181A, RNASEL,
CDK13, ARHGEF2, TAAR9, LCE4A, WDFY1, SCRN3, CIRSR, TCEAL5, ANGPT4, OR1C1, FOXO3B, ELP3, SLC35G4, SNTG1, CDH23, PCDHAC2, ADGRE3, IL34, DHRS7, PTGER2, KBTBD6, PSMB9, PRORP, CNTN6, SLC35B1,
KRTAP9-7, SEC14L3, MAPK8IP1, PCED1A, ADAMTS20, DCC, OR5B3, BTBD18, TEAD1, UHMK1, KLHL2, PLPPR2, KATNB1, PSORS1C1, ENGASE, PPP1R14A, PTPRA, MFAP5, PATE4, CST3, SDAD1, NEBL, OR5H1, HSD17B10, OARD1,
PMP22, PLSCR3, LGI2, CTRB1, PARN, CTDSPL, HNF1A, CEACAM21, DPM2, NLRP1, TIMD4, NFE2L3, CRYBB2, HBZ, ELP4, IMMP1L, CD180, NPM2, MED12, RSPH14, CAPN8, TFB2M, CNST, ALPP, GCC1,
ZUP1, KRT72, GFM2, HNRNPH1, EDDM3A, ESX1, KDM4F, XKRX, BRCC3, TGM7, RAD23B, NUDT16, ZNF415, SNX22, PCNA, CDS2, NCLN, PCDHA5, ABHD16A, BCL2A1, HDDC3, ANKAR, VWA5B1, TOMM20, SCARF2,
GPR179, ZIK1, NELFA, MGAM, SELENOK, SMIM13, COL17A1, OR2B3, CYB561D1, PHYHD1, PATE3, PNMA8C, MAP1LC3A, FAM162A, DPPA4, IFNL1, RPS20, RPS6KL1, MRPL53, PLEK2, MOK, PLXNB3, CCDC142, CTU1, RIPK3,
RAPGEF3, TARP, DEUP1, MBOAT1, FAM81B, FAABTP, NGEF, AP4M1, PRRC2C, SUN5, HACL2, PXDNL, LRIG1, ZSWIM9, TENT2, DYRK4, LRRC17, ENDOD1, ZNF438, MRLN, IPCEF1, HNRNPAB, CYP2A7, CHRAC1, SLC25A15,
CBX8, LSM10, POGLUT2, UBXN10, MST1R, GPBAR1, RETREG2, CSTPP1, PGPEP1, GDF5, RSL24D1, DLEC1, CFAP298, NEDD8, NEDD8-MDP1, GMPR2, FAM237A, PLCXD3, HDX, HMG20B, CHCHD4, CORIN, HLA-F, RALYL, MYO1G,
MCCD1, PM20D1, CCDC33, UFSP2, CFAP96, SAMD13, GRM1, GTF2H4, SGCA, ERC1, LY6G6F, LY6G6F-LY6G6D, ARHGAP22, RPH3A, CCIN, TUBGCP3, CEP20, CCR1, C1S, UBA5, GCNT1, CLIC6, CASR, TMEM178B, RNF122,
ATPAF1, ABCA1, SLC39A5, GP5, PCGF5, COX5B, GLCCI1, ITPA, DNASE1L1, MOGAT1, ALDH16A1, UNC93B1, STAT1, RHOXF2B, TMEM250, GLI1, LEAP2, MAP4K5, WDR17, CDC7, RHPN2, PLD3, PLN, ETFB, PHKG1

Gene set: NKX2-8
Link: https://ncbi.nlm.nih.gov/gene/26257
